Gene set: Lymph Node-plasmacytoid Dendritic Cell
Species: Homo sapiens
Database: Enrichr library Tabula Sapiens
Set type: marker genes of a cell type
Resource: https://tabula-sapiens-portal.ds.czbiohub.org/

Genes (100):
ACTG1, AREG, ATP5F1E, B2M, CD74, CXCR4, EEF1A1, EEF1B2, EIF1, FAU, FTH1, FTL, GPR183, GPX1, GZMB, HERPUD1, HLA-B, HLA-DPA1, HLA-DRA, IRF8, MT-ATP6, MT-CO1, MT-CO2, MT-CO3, MT-CYB,
MT-ND1, MT-ND3, MT-ND4, MT-ND5, NACA, PABPC1, PTMA, RACK1, RGS1, RPL10A, RPL11, RPL12, RPL13A, RPL14, RPL15, RPL18, RPL18A, RPL19, RPL21, RPL23A, RPL26, RPL27, RPL27A, RPL28, RPL29,
RPL3, RPL30, RPL32, RPL34, RPL35A, RPL37, RPL37A, RPL39, RPL41, RPL5, RPL6, RPL7A, RPL9, RPLP0, RPLP1, RPLP2, RPS11, RPS13, RPS14, RPS15, RPS15A, RPS16, RPS18, RPS19, RPS2,
RPS20, RPS21, RPS23, RPS24, RPS25, RPS27, RPS27A, RPS28, RPS29, RPS3, RPS3A, RPS4X, RPS5, RPS6, RPS7, RPS8, RPS9, RPSA, SOX4, SRP14, TMSB10, TMSB4X, TPT1, UBA52, VIM
